DG(24:0/0:0/18:2n6)
Homo sapiens, Harmonizome dataset HMDB Metabolites of Enzymes

Link: http://www.hmdb.ca/metabolites/HMDB56120
Set type: metabolite
Association: protein-metabolite associations by manual literature curation
Measurement: association by literature curation

Genes (108):
PNLIPRP3, PLCH2, DGKA, MYO9B, TRPC6, GMIP, PNLIP, RASGRP4, MOGAT2, DGAT1, LIPC, BRAF, DAGLA, PLCD3, UNC13C, PCYT1A, PLCG1, RAPGEF2, VAV3, SLC27A1, PLEKHM3, SGMS2, CDC42BPG, DGAT2, PLCB3,
PRKD3, ARHGAP45, PRKCB, CDS1, PLCB1, RAF1, CIT, PRKCD, PITPNM1, DEF8, PLPP3, UNC13B, ARAF, DGKE, CDS2, PNPLA3, LIPE, ROCK2, SGMS1, AWAT2, CHPT1, MOGAT1, RASSF1, KSR2, DGKD,
PRKCE, DGKQ, TNS2, CDIPT, PLCG2, ARHGEF2, PLCD4, PNLIPRP1, PLCH1, PLCB4, GAL3ST1, UNC13A, DGKG, TRPC3, PLCD1, PRKD2, PRKCQ, PRKCZ, ARHGAP29, DGKH, CEL, KSR1, PRKCH, PRKCG, STAC3,
PLCB2, PRKD1, AGK, LIPF, PNPLA2, PLCE1, CDC42BPA, RASGRP1, PNLIPRP2, PLCZ1, VAV2, CDC42BPB, PGS1, AWAT1, LIPG, DGAT2L6, LPL, ROCK1, PLPP1, DGKB, PRKCI, TRPC7, MOGAT3, AKAP13, RASGRP2,
PRKCA, PLPP2, DAGLB, PNPLA4, ARHGEF28, PLEKHM1, DGKK, DGKI
